# BRF1

Organism: Homo sapiens
Source: Enrichr library Transcription Factor PPIs
Set type: proteins that physically interact with the named protein or belong to its complex

Genes (22):
- CSNK2A1 (casein kinase 2 alpha 1)
- GTF3C3 (general transcription factor IIIC subunit 3)
- MAF1 (MAF1 negative regulator of RNA polymerase III)
- POLR3F (RNA polymerase III subunit F)
- SUMO2 (small ubiquitin like modifier 2)
- TBP (TATA-box binding protein)
- RBL2 (RB transcriptional corepressor like 2)
- EPHB1 (EPH receptor B1)
- GTF3C4 (general transcription factor IIIC subunit 4)
- GTF3C5 (general transcription factor IIIC subunit 5)
- BDP1 (BDP1 general transcription factor IIIB subunit)
- RB1 (RB transcriptional corepressor 1)
- PCBD2 (pterin-4 alpha-carbinolamine dehydratase 2)
- APP (amyloid beta precursor protein)
- MYC (MYC proto-oncogene, bHLH transcription factor)
- TP53 (tumor protein p53)
- DTNBP1 (dystrobrevin binding protein 1)
- RBL1 (RB transcriptional corepressor like 1)
- UBC (ubiquitin C)
- SMC2 (structural maintenance of chromosomes 2)
- NAB2 (NGFI-A binding protein 2)
- CSNK2A2 (casein kinase 2 alpha 2)
